positive regulation of cell growth
Canis lupus familiaris, Gene Ontology annotations

Any process that activates or increases the frequency, rate, extent or direction of cell growth.

Identifier: GO:0030307
Synonyms: up regulation of cell growth; up-regulation of cell growth; upregulation of cell growth
Parent terms: is a regulation of cell growth; is a positive regulation of growth; is a positive regulation of cellular process
Regulates: positively regulates cell growth
Child terms with annotated genes: positive regulation of axon extension (13); positive regulation of collateral sprouting (1); positive regulation of cell growth involved in cardiac muscle cell development (1); positive regulation of chondrocyte hypertrophy (1); positive regulation of dendrite extension (12)
Aspect: biological process
Evidence codes: IBA biological aspect of ancestor; IEA electronic annotation; ISS sequence or structural similarity

Genes annotated directly (3):
- ERBB2 (erb-b2 receptor tyrosine kinase 2): involved in, ISS
- MTPN (myotrophin): involved in, ISS
- RPTOR (regulatory associated protein of MTOR complex 1): involved in, IBA; IEA

Genes annotated directly: involved in, IEA (28):
- ADAM10 (ADAM metallopeptidase domain 10)
- ARMC12 (armadillo repeat containing 12)
- CDKN2AIP (CDKN2A interacting protein)
- CEP43 (centrosomal protein 43)
- CXCL16 (C-X-C motif chemokine ligand 16)
- DDX49 (DEAD-box helicase 49)
- EGFR (epidermal growth factor receptor)
- EIF4G1 (eukaryotic translation initiation factor 4 gamma 1)
- EXOSC2 (exosome component 2)
- EXOSC4 (exosome component 4)
- EXOSC9 (exosome component 9)
- HDGFL2 (HDGF like 2)
- INO80 (INO80 complex ATPase subunit)
- KLHL22 (kelch like family member 22)
- LGI1 (leucine rich glioma inactivated 1)
- MMP14 (matrix metallopeptidase 14)
- NCBP1 (nuclear cap binding protein subunit 1)
- PSMD10 (proteasome 26S subunit, non-ATPase 10)
- SFRP1 (secreted frizzled related protein 1)
- SFRP2 (secreted frizzled related protein 2)
- SLC25A33 (solute carrier family 25 member 33)
- SPHK1 (sphingosine kinase 1)
- SUPV3L1 (Suv3 like RNA helicase)
- TAF9B (TATA-box binding protein associated factor 9b)
- TGFB2 (transforming growth factor beta 2)
- TRIM32 (tripartite motif containing 32)
- YAP1 (Yes1 associated transcriptional regulator)
- ZNF639 (zinc finger protein 639)

Further genes annotated to more specific terms (28):
BDNF BMPR2 CDKL5 CPNE9 DBNL DSCAM EDN1 ISLR ISLR2 ITSN2 MAP3K13 NEDD4L PLAA POU4F2 PRKN RASAL1 RIMS1 SEMA7A SMAD7 SMURF1 SYT2 SYT3 SYT4 TRPV2 TWF2
UNC13A VIM ZFYVE27
